Organism: Homo sapiens
Source: Enrichr library Rare Diseases AutoRIF Gene Lists
Set type: genes associated with a disease
Resource: https://amp.pharm.mssm.edu/geneshot/

Genes (17):
SRI, GDF5, EDAR, FOS, RAD21, KCNQ3, EDA, MBP, IGF1, PCDH20, SMAD1, STAT3, EXT1, FOSL1, PCDH9, ZEB2, TRPS1

Gene list: Trichorhinophalangeal syndrome type 3
